Relations of Homo sapiens CT47A9 in curated interaction databases, through Pathway Commons

CT47A9 interacts with CSAG2 (IntAct) [PMID 32761762]; CSAG3 (IntAct) [PMID 32761762].